arogenate dehydratase activity
Arabidopsis thaliana, Gene Ontology annotations

Catalysis of the reaction: L-arogenate = L-phenylalanine + H2O + CO2.

Identifier: GO:0047769
Synonyms: carboxycyclohexadienyl dehydratase activity
Parent terms: is a hydro-lyase activity
Aspect: molecular function
Evidence codes: IBA biological aspect of ancestor; IDA direct assay; IEA electronic annotation

Genes annotated directly (6):
- PD1 (prephenate dehydratase 1): enables, IDA PMID:17726025; IEA; IBA
- ADT2 (arogenate dehydratase 2): enables, IDA PMID:17726025; IEA; IBA
- ADT1 (arogenate dehydratase 1): enables, IDA PMID:17726025; IEA; IBA
- ADT5 (arogenate dehydratase 5): enables, IDA PMID:17726025; IEA; IBA
- ADT4 (arogenate dehydratase 4): enables, IDA PMID:17726025; IEA; IBA
- ADT6 (arogenate dehydratase 6): enables, IDA PMID:17726025; IEA; IBA
